# error-free translesion synthesis

Organism: Saccharomyces cerevisiae S288C
Source: Gene Ontology annotations
Aspect: biological process
Evidence codes: IBA biological aspect of ancestor; IDA direct assay; IEA electronic annotation; IGI genetic interaction; IMP mutant phenotype

The conversion of DNA-damage induced single-stranded gaps into large molecular weight DNA after replication by using a specialized DNA polymerase or replication complex to insert a defined nucleotide across the lesion. This process does not remove the replication-blocking lesions but does not causes an increase in the endogenous mutation level. For S. cerevisiae, RAD30 encodes DNA polymerase eta, which incorporates two adenines. When incorporated across a thymine-thymine dimer, it does not increase the endogenous mutation level.

Genes annotated directly (11):
- RAD30 (DNA-directed DNA polymerase eta): involved in, IDA PMID:10713149; IDA PMID:10932195; IDA PMID:11027270; IDA PMID:9974380; 1 more
- OGG1 (8-oxoguanine glycosylase OGG1): involved in, IGI with POL30 PMID:19264809
- REV3 (DNA-directed DNA polymerase): involved in, IDA PMID:12514101; IEA
- PSY3 (Psy3p): involved in, IGI with REV3 PMID:19496932
- RAD6 (E2 ubiquitin-conjugating protein RAD6): involved in, IGI with RAD30 PMID:9409821
- REV1 (deoxycytidyl transferase): involved in, IMP PMID:10540291; IDA PMID:8751446; IBA; IEA
- RAD18 (E3 ubiquitin-protein ligase RAD18): involved in, IGI with RAD30 PMID:9409821
- IRC5 (putative ATPase): acts upstream of or within, IMP PMID:30111537
- REV7 (Rev7p): involved in, IDA PMID:12514101
- POL30 (proliferating cell nuclear antigen): involved in, IGI with OGG1 PMID:19264809; IEA
- RAD5 (DNA helicase RAD5): involved in, IDA PMID:18757916; IMP PMID:18757916

Identifier: GO:0070987
Parent terms: is a translesion synthesis
